Organism: Mus musculus
Source: MSigDB 2026.2.Mm, GO cellular component

Members (7):
- Actg1 (actin, gamma, cytoplasmic 1)
- Bsn (bassoon)
- Fam107a (family with sequence similarity 107, member A)
- Nefl (neurofilament, light polypeptide)
- Nefm (neurofilament, medium polypeptide)
- Pclo (piccolo (presynaptic cytomatrix protein))
- Rad51 (RAD51 recombinase)

Gene list: GOCC_PRESYNAPTIC_CYTOSKELETON
presynaptic cytoskeleton
Exact source: GO:0099569
